GO term: sarcosine oxidase activity
Species: Rattus norvegicus
Database: Gene Ontology annotations
Description: Catalysis of the reaction: H2O + O2 + sarcosine = formaldehyde + glycine + H2O2.
Identifier: GO:0008115
Parent terms: is a oxidoreductase activity, acting on the CH-NH group of donors, oxygen as acceptor
Aspect: molecular function
Evidence codes: ISO sequence orthology

Genes annotated directly (1):
- Pipox (pipecolic acid and sarcosine oxidase): enables, ISO
